Nicotine_degradation
Homo sapiens, Harmonizome dataset PANTHER Pathways

The chemical reactions and pathways resulting in the breakdown of nicotine, (S)(-)-3-(1-methyl-2-pyrrolidinyl)pyridine. (Gene Ontology, GO_0019608)

Set type: pathway
Association: protein-pathway associations from curated pathways
Measurement: association by literature curation

Genes (8):
FMO3, INMT, CYP2A6, AOX1, UGT1A5, UGT1A4, UGT1A3, UGT2B7
